# trap1

Organism: Homo sapiens
Source: Harmonizome dataset GeneRIF Biological Term Annotations
Set type: biological term
Association: gene-biological term associations from literature-supported statements describing functions of genes
Measurement: association by literature curation

TNF receptor-associated protein 1. This gene encodes a mitochondrial chaperone protein that is member of the heat shock protein 90 (HSP90) family. The encoded protein has ATPase activity and interacts with tumor necrosis factor type I. This protein may function in regulating cellular stress responses. Alternate splicing results in multiple transcript variants. [provided by RefSeq, Jan 2013] (NCBI Entrez Gene Database, 10131)

Genes (14):
DNASE1, DNM1L, ESR1, HNRNPM, HSPA4, HSPD1, MFF, MRPS12, PINK1, PSMC4, SNCA, SRI, TRAP1, TUBA1B
